# phosphorylation-dependent protein binding

Organism: Canis lupus familiaris
Source: Gene Ontology annotations
Aspect: molecular function
Evidence codes: IEA electronic annotation

Binding to a protein upon phosphorylation of the target protein.

Genes annotated directly: enables, IEA (6):
PELI2, PLCG2, SOCS7, TOPBP1, VAV1, YWHAG

Identifier: GO:0140031
Parent terms: is a modification-dependent protein binding
